Organism: Homo sapiens
Source: miEAA, miRPathDB GO Cellular component mature

microRNAs (1):
hsa-miR-324-3p

microRNA set: box H/ACA snoRNP complex
